Organism: Homo sapiens
Source: BloodGen3 blood transcription modules
Method: co-expression across 16 blood transcriptome conditions

Genes (28):
VBP1 PARK7 SYF2 RHOC MPC1 SLC44A1 PAG1 NDUFB6 PSMB6 TM2D1 SLIRP DGUOK VAMP5 NUDT5 COMMD7 TMEM87A PTPN1 CCDC28A CD37 SPCS2 ZBED1 SEC61G POLR2G SMIM14 TMED10P1
SMIM26 VKORC1 SERPINB6

Module: M14.10
Module aggregate: A26
